microRNA set: regulation of receptor signaling pathway via JAK-STAT (GO:0046425)
Species: Homo sapiens
Database: miEAA, GO Annotations indirect mature

microRNAs (111):
hsa-miR-1249-5p, hsa-miR-6894-5p, hsa-miR-1233-3p, hsa-miR-6765-5p, hsa-miR-1304-5p, hsa-miR-128-1-5p, hsa-miR-589-3p, hsa-miR-3198, hsa-miR-665, hsa-miR-1208, hsa-miR-410-3p, hsa-miR-4472, hsa-miR-381-5p, hsa-miR-4676-3p, hsa-miR-6803-5p, hsa-miR-223-5p, hsa-miR-4464, hsa-miR-6842-5p, hsa-miR-199b-5p, hsa-miR-5690, hsa-miR-4748, hsa-miR-6756-5p, hsa-miR-6515-5p, hsa-miR-329-5p, hsa-miR-29b-1-5p,
hsa-miR-4649-3p, hsa-miR-1227-5p, hsa-miR-29c-3p, hsa-let-7b-5p, hsa-miR-4781-3p, hsa-miR-6791-5p, hsa-miR-3663-3p, hsa-miR-5585-3p, hsa-miR-6884-5p, hsa-miR-335-5p, hsa-miR-6762-5p, hsa-miR-204-5p, hsa-miR-128-2-5p, hsa-miR-670-3p, hsa-miR-6787-3p, hsa-miR-198, hsa-miR-8485, hsa-miR-29b-3p, hsa-miR-4309, hsa-miR-6845-5p, hsa-miR-92a-3p, hsa-miR-130b-3p, hsa-miR-4447, hsa-miR-7110-5p, hsa-miR-375-3p,
hsa-miR-548as-3p, hsa-miR-6807-5p, hsa-miR-4722-5p, hsa-miR-6804-5p, hsa-miR-541-5p, hsa-miR-6797-5p, hsa-miR-2467-5p, hsa-miR-4433a-3p, hsa-miR-1238-3p, hsa-miR-4653-3p, hsa-miR-29a-3p, hsa-miR-1827, hsa-miR-2113, hsa-miR-125a-5p, hsa-miR-3620-3p, hsa-miR-6835-5p, hsa-miR-23a-3p, hsa-miR-6766-5p, hsa-miR-6742-3p, hsa-miR-1225-3p, hsa-miR-216a-5p, hsa-miR-555, hsa-miR-940, hsa-miR-6808-5p, hsa-miR-1203,
hsa-miR-296-3p, hsa-miR-412-3p, hsa-miR-9-3p, hsa-miR-4443, hsa-miR-6893-5p, hsa-miR-765, hsa-miR-524-5p, hsa-miR-16-5p, hsa-let-7c-5p, hsa-miR-512-5p, hsa-miR-125b-5p, hsa-miR-4292, hsa-miR-892c-3p, hsa-miR-485-5p, hsa-miR-9-5p, hsa-miR-6752-5p, hsa-miR-135a-5p, hsa-miR-568, hsa-miR-7703, hsa-miR-92a-2-5p, hsa-miR-4793-3p, hsa-miR-101-3p, hsa-miR-195-5p, hsa-miR-3188, hsa-miR-504-5p,
hsa-miR-5692a, hsa-miR-6751-5p, hsa-miR-222-3p, hsa-miR-3975, hsa-miR-5010-3p, hsa-miR-6861-5p, hsa-miR-181c-5p, hsa-miR-452-5p, hsa-miR-6840-3p, hsa-miR-767-5p, hsa-miR-34a-5p
